# SLC7A14

Organism: Homo sapiens
Source: miEAA, miRTarBase mature

microRNAs (43):
- hsa-miR-106a-3p
- hsa-miR-1238-3p
- hsa-miR-1247-3p
- hsa-miR-192-3p
- hsa-miR-194-3p
- hsa-miR-1976
- hsa-miR-224-5p
- hsa-miR-365a-3p
- hsa-miR-365b-3p
- hsa-miR-4279
- hsa-miR-4424
- hsa-miR-450b-5p
- hsa-miR-4666b
- hsa-miR-4684-3p
- hsa-miR-4695-3p
- hsa-miR-4701-5p
- hsa-miR-4715-3p
- hsa-miR-4722-3p
- hsa-miR-4727-5p
- hsa-miR-4769-3p
- hsa-miR-4775
- hsa-miR-4797-3p
- hsa-miR-498-5p
- hsa-miR-5001-3p
- hsa-miR-5011-3p
- hsa-miR-544a
- hsa-miR-5582-5p
- hsa-miR-5585-3p
- hsa-miR-5589-3p
- hsa-miR-568
- hsa-miR-5693
- hsa-miR-5701
- hsa-miR-670-3p
- hsa-miR-6727-3p
- hsa-miR-6738-3p
- hsa-miR-6747-3p
- hsa-miR-6778-3p
- hsa-miR-6780a-3p
- hsa-miR-6796-3p
- hsa-miR-6817-5p
- hsa-miR-6881-3p
- hsa-miR-744-3p
- hsa-miR-8066
